Organism: Gallus gallus
Source: Gene Ontology annotations
Aspect: biological process
Evidence codes: IMP mutant phenotype

Genes annotated directly (2):
- TGFB3 (transforming growth factor beta 3): involved in, IMP PMID:18461597
- ACTA2 (actin, alpha 2, smooth muscle, aorta): involved in, IMP PMID:10633868

GO term: mesenchyme migration
The process in which the population of cells that make up a mesenchyme undergo directed movement.
Identifier: GO:0090131
Parent terms: is a tissue migration; part of mesenchyme morphogenesis
